Gene list: NDUFS7
Species: Homo sapiens
Database: Harmonizome dataset Pathway Commons Protein-Protein Interactions
Description: NADH dehydrogenase (ubiquinone) Fe-S protein 7, 20kDa (NADH-coenzyme Q reductase). This gene encodes a protein that is a subunit of one of the complexes that forms the mitochondrial respiratory chain. This protein is one of over 40 subunits found in complex I, the nicotinamide adenine dinucleotide (NADH):ubiquinone oxidoreductase. This complex functions in the transfer of electrons from NADH to the respiratory chain, and ubiquinone is believed to be the immediate electron acceptor for the enzyme. Mutations in this gene cause Leigh syndrome due to mitochondrial complex I deficiency, a severe neurological disorder that results in bilaterally symmetrical necrotic lesions in subcortical brain regions. [provided by RefSeq, Jul 2008] (NCBI Entrez Gene Database, 374291)
Link: http://www.ncbi.nlm.nih.gov/gene/374291
Set type: interacting protein
Association: protein-protein associations from low-throughput or high-throughput protein-protein interaction data
Measurement: association by data aggregation

Genes (339):
ABHD12, ACOT8, ACTB, AFG3L2, AIFM1, ALG1, ALYREF, ARCN1, ARL8A, ARRB2, ASPH, ATP1A1, ATP1B3, ATP2A2, ATP5F1A, ATP5F1C, ATP5F1D, ATP5MF, ATP5MG, ATP5MK, ATP5PB, ATP5PD, ATP5PF, ATP5PO, ATXN10,
ATXN2L, AUP1, AURKB, BAG2, BAX, BCAP31, BSG, BZW1, C1QBP, C3, CALM1, CANX, CCDC124, CCDC47, CCDC85C, CCT2, CCT5, CCT7, CD55, CDIPT, CEPT1, CHCHD3, CHCHD6, CHP1, CLPB,
CLPP, CLPX, CLTA, COX17, COX4I1, COX5A, COX6C, COXFA4, CPT2, CSE1L, CYB5B, CYB5R3, DAD1, DHCR7, DHRS7, DHRS7B, DNAJA1, DNAJA2, DNAJA3, DNAJA4, DNAJC11, DNAJC7, DPM1, ECPAS, EEF1B2,
EEF1G, EEF2, EIF2S1, EIF4A1, ELOB, ELOC, EMD, ENO2, EPHX1, EPRS1, ERLIN2, ESYT2, FAM162A, FAM186B, FAM3C, FANCD2, FANCI, FBXO6, FKBP8, GCN1, GID8, GIGYF1, GNB3, GPRASP2, GTF3C3,
GTF3C5, HACD3, HADHA, HADHB, HM13, HNRNPD, HNRNPDL, HNRNPK, HNRNPM, HSD17B12, HSP90AA1, HSP90AB1, HSPA6, HSPBP1, IARS1, IMMT, IMPDH2, IRAK1, IRS4, KPNA2, KPNB1, KRTCAP2, LAMP1, LETM1, LMAN1,
LMAN2, LRPPRC, LYPLAL1, M6PR, MAD2L1, MAIP1, MARS1, MLF2, MLLT11, MMS19, MPV17, MTA2, NAP1L1, NDUFA10, NDUFA11, NDUFA12, NDUFA13, NDUFA2, NDUFA5, NDUFA6, NDUFA7, NDUFA8, NDUFA9, NDUFAF1, NDUFAF3,
NDUFAF4, NDUFB10, NDUFB11, NDUFB3, NDUFB5, NDUFB6, NDUFB7, NDUFB8, NDUFB9, NDUFC2, NDUFS1, NDUFS2, NDUFS3, NDUFS4, NDUFS5, NDUFS6, NDUFS8, NDUFV1, NDUFV2, NDUFV3, NIPSNAP1, NOMO3, NUCLEOLIN, NUP205, OSBPL8,
PABPC1, PARP1, PCBP1, PCBP2, PCNA, PCYOX1, PGRMC1, PGRMC2, PHB1, PHB2, PHGDH, PNKD, POLDIP2, POLR2H, PPP2CB, PPP2R1A, PPP2R1B, PPP2R5C, PPP6C, PRKDC, PSMD2, PSMD6, PTRH2, RAB10, RAB11A,
RAB14, RAB1B, RAB21, RAB5C, RAB6A, RAB7A, RAD23A, RANBP1, RANBP9, RBBP4, RCN2, RFT1, RHOT2, RPL12, RPL13, RPL15, RPL17, RPL18, RPL19, RPL21, RPL22, RPL23, RPL23A, RPL26, RPL27,
RPL29, RPL3, RPL35, RPL36, RPL4, RPL5, RPL6, RPL7, RPL8, RPLP1, RPLP2, RPN1, RPN2, RPS14, RPS27, RPS28, RPS3A, RPS4X, RPS6, RPSA, RUVBL1, RUVBL2, SACM1L, SCAMP3, SCO2,
SDF4, SDHA, SEC22B, SEC61A1, SEC61B, SERBP1, SFXN1, SKP1, SLC16A1, SLC1A5, SLC25A1, SLC25A10, SLC25A11, SLC25A12, SLC25A13, SLC25A18, SLC25A3, SLC25A4, SLC25A5, SLC25A6, SLC37A4, SLC3A2, SMC4, SNRPF, SPTLC1,
SRPRB, SRSF2, SSR1, SSR3, SSR4, ST13, STAT2, STAT3, STIP1, STOML2, STUB1, SV2A, SYNGR1, SYNJ2BP, TAGLN2, TARS2, TECR, TFRC, TIMM10, TIMM23, TIMM50, TM9SF2, TMED10, TMED2, TMEM109,
TMEM205, TMEM33, TMX1, TNPO2, TNPO3, TNS2, TOMM22, TOMM70, TRIM28, TTC1, TUBB, TUBB2A, TUBB3, TUBB4A, TUBB4B, TUBB6, TXN, UBC, UBE2C, UFL1, UQCRC1, UQCRC2, USP7, VAMP3, VAPA,
VAT1, VDAC1, VDAC2, VIM, XPO1, XPO5, XPOT, XRCC5, YBX1, YWHAB, YWHAE, YWHAZ, ZMPSTE24, ZNG1F
